FXYD3 (Homo sapiens): relations recorded in MSigDB transcription factor motif sets

FXYD3 has its expression controlled by FOXM1; ITGAL; MAZ; REPIN1; VDR; ZEB1.